# abnormal locomotor behavior

Organism: Mus musculus
Source: Mouse Genome Informatics, Mammalian Phenotype annotations of single-gene genotypes
Further genes annotated only to more specific terms: 1763

altered ability or inability to move from place to place in response to stimuli

Genes whose perturbation gives this phenotype (260):
- Kcnb1: Kcnb1<tm1b(EUCOMM)Hmgu>/Kcnb1<tm1b(EUCOMM)Hmgu>
- Coq3: Coq3<em1(IMPC)J>/Coq3<+>
- Lepr: Lepr<tm1b(EUCOMM)Wtsi>/Lepr<tm1b(EUCOMM)Wtsi>
- Ss18l1: Ss18l1<em1Zqi>/Ss18l1<em1Zqi> PMID:30976389
- Plcb4 (phospholipase C, beta 4): Plcb4<tm1b(EUCOMM)Wtsi>/Plcb4<tm1b(EUCOMM)Wtsi>
- Pfdn1: Pfdn1<em1(IMPC)J>/Pfdn1<+>
- Sec31a: Sec31a<em3(IMPC)H>/Sec31a<+>
- St8sia3: St8sia3<em1Yich>/St8sia3<em1Yich> PMID:31455764; St8sia3<em2Yich>/St8sia3<em2Yich> PMID:31455764; St8sia3<em3Yich>/St8sia3<em3Yich> PMID:31455764
- Klhdc7b: Klhdc7b<em1(IMPC)H>/Klhdc7b<em1(IMPC)H>
- Trf: Trf<em1(IMPC)J>/Trf<+>
- Gnao1: Gnao1<tm2Lbi>/Gnao1<tm2Lbi> PMID:21220323
- Cacna1b: Cacna1b<tm1b(KOMP)Wtsi>/Cacna1b<tm1b(KOMP)Wtsi>
- Dnajc11: Dnajc11<spc>/Dnajc11<spc> PMID:25111180
- Slc12a6: Slc12a6<tm1.1Garo>/Slc12a6<tm1.1Garo> PMID:22423107
- Cimip1: Cimip1<em1(IMPC)Hmgu>/Cimip1<em1(IMPC)Hmgu>
- Vgf: Vgf<em1(IMPC)H>/Vgf<em1(IMPC)H>
- Bcl9: Bcl9<em1(IMPC)Bay>/Bcl9<+>
- Stac: Stac<em1(IMPC)J>/Stac<em1(IMPC)J>
- Strbp (spermatid perinuclear RNA binding protein): Strbp<em1(IMPC)Hmgu>/Strbp<em1(IMPC)Hmgu>
- Micu1: Micu1<tm1bNarl>/Micu1<tm1bNarl>
- Ccnj: Ccnj<em1(IMPC)J>/Ccnj<em1(IMPC)J>
- Dtx1: Dtx1<em1(IMPC)H>/Dtx1<em1(IMPC)H>
- Pth2r: Pth2r<tm1.1Tbu>/Pth2r<tm1.1Tbu> PMID:28890271
- Hcn1: Hcn1<em1(IMPC)H>/Hcn1<em1(IMPC)H>
- Cacng5 (calcium channel, voltage-dependent, gamma subunit 5): Cacng5<em1(IMPC)H>/Cacng5<em1(IMPC)H>
- Shank2 (SH3 and multiple ankyrin repeat domains 2): Shank2<em2(IMPC)Rbrc>/Shank2<em2(IMPC)Rbrc>
- Cacna2d2: Cacna2d2<ent>/Cacna2d2<ent> PMID:14660671
- Hpca: Hpca<em1(IMPC)H>/Hpca<em1(IMPC)H>
- Apoe: Apoe<tm1Unc>/Apoe<tm1Unc> PMID:11476599
- Dguok: Dguok<em1(IMPC)J>/Dguok<em1(IMPC)J>
- Crtac1: Crtac1<em1(IMPC)H>/Crtac1<em1(IMPC)H>
- Npy2r (neuropeptide Y receptor Y2): Npy2r<em1(IMPC)H>/Npy2r<em1(IMPC)H>
- Cdk5: Cdk5<tm1Kul>/Cdk5<tm1Kul> PMID:8855328
- Zfp711: Zfp711<em1(IMPC)J>/Zfp711<em1(IMPC)J>
- Cib1: Cib1<tm1b(EUCOMM)Hmgu>/Cib1<+>
- Ppargc1a: Ppargc1a<tm1Dpk>/Ppargc1a<tm1Dpk> PMID:15760270
- Rab3gap1: Rab3gap1<em1(IMPC)J>/Rab3gap1<em1(IMPC)J>
- 1700020L13Rik: 1700020L13Rik<em1(IMPC)Bay>/1700020L13Rik<em1(IMPC)Bay>
- Htra2: Htra2<tm1Jdo>/Htra2<tm1Jdo> PMID:15509788
- Ap3b2: Ap3b2<em1(IMPC)H>/Ap3b2<em1(IMPC)H>
- Dync1i2: Dync1i2<m1H>/Dync1i2<m1H>
- Nherf1: Nherf1<tm1Ssl>/Nherf1<tm1Ssl> PMID:12169661
- Comt: Comt<tm1b(EUCOMM)Wtsi>/Comt<tm1b(EUCOMM)Wtsi>
- Rprd2: Rprd2<em1(IMPC)J>/Rprd2<+>
- Limk1: Limk1<tm1Zpj>/Limk1<tm1Zpj> PMID:12123613
- Pax1: Pax1<un-i>/Pax1<un-i> PMID:16093716
- Gria1: Gria1<tm1Rsp>/Gria1<tm1Rsp> PMID:11404432; Gria1<tm1Erk>/Gria1<tm1Erk> PMID:15344919; Gria1<em1(IMPC)H>/Gria1<em1(IMPC)H>
- Kctd12: Kctd12<tm1.1Bet>/Kctd12<tm1.1Bet> PMID:25689571
- Vps16: Vps16<em1Weli>/Vps16<em1Weli> PMID:27174565
- Mars1: Mars1<em1(IMPC)Bay>/Mars1<+>
- Snap25: Snap25<tm1Mtaka>/Snap25<tm1Mtaka> PMID:21949876
- Bltp2: Bltp2<em1(IMPC)J>/Bltp2<+>
- Snca: Snca<em1(IMPC)H>/Snca<em1(IMPC)H>
- Eif4b: Eif4b<em1(IMPC)J>/Eif4b<+>
- Ptchd1: Ptchd1<tm1b(KOMP)IcsOrl>/Y
- Itpr1: Itpr1<opt>/Itpr1<opt> PMID:8530061
- Septin3: Septin3<tm1b(KOMP)Wtsi>/Septin3<+>
- Zfp787: Zfp787<em1(IMPC)J>/Zfp787<em1(IMPC)J>
- Atp2b3: Atp2b3<em1(IMPC)J>/Y; Atp2b3<em1(IMPC)J>/Atp2b3<em1(IMPC)J>
- 4933402J07Rik (RIKEN cDNA 4933402J07 gene): 4933402J07Rik<em1(IMPC)J>/4933402J07Rik<em1(IMPC)J>
- Scart1: Scart1<em1(IMPC)Bay>/Scart1<em1(IMPC)Bay>
- Lrrk1: Lrrk1<tm1b(KOMP)Wtsi>/Lrrk1<tm1b(KOMP)Wtsi>
- Lgi4: Lgi4<clp>/Lgi4<clp> PMID:1652607
- Pip5k1c: Pip5k1c<tm1Pdc>/Pip5k1c<tm1Pdc> PMID:15386003
- Nek2: Nek2<tm1b(KOMP)Wtsi>/Nek2<tm1b(KOMP)Wtsi>
- nr: nr/nr
- Zmpste24: Zmpste24<tm1Otin>/Zmpste24<tm1Otin> PMID:11923874
- Tor1a: Tor1a<tm1Yql>/Tor1a<+> PMID:16242683
- App: App<tm1Ini>/App<+> PMID:15147316
- Adgrg1: Adgrg1<tm1Dgen>/Adgrg1<tm1Dgen>
- Kcnn2: Kcnn2<bc-3J>/Kcnn2<bc-5J> PMID:6949984
- Adam20: Adam20<tm1b(EUCOMM)Hmgu>/Adam20<tm1b(EUCOMM)Hmgu>
- Lrrk2: Lrrk2<tm1.1Hlme>/Lrrk2<tm1.1Hlme> PMID:25836420
- Rab26: Rab26<em1(IMPC)H>/Rab26<em1(IMPC)H>
- E130114P18Rik: E130114P18Rik<em1(IMPC)J>/E130114P18Rik<em1(IMPC)J>
- Cacnb4: Cacnb4<lh-3J>/Cacnb4<lh-3J>
- Nkpd1 (NTPase, KAP family P-loop domain containing 1): Nkpd1<em1(IMPC)J>/Nkpd1<em1(IMPC)J>
- Cpe: Cpe<tm1b(EUCOMM)Hmgu>/Cpe<tm1b(EUCOMM)Hmgu>
- Cnih2: Cnih2<tm1b(KOMP)Wtsi>/Cnih2<tm1b(KOMP)Wtsi>
- Tg: Tg<em1(IMPC)J>/Tg<em1(IMPC)J>
- Pacrg (PARK2 co-regulated): Pacrg<em1(IMPC)J>/Pacrg<em1(IMPC)J>
- Neurod2 (neurogenic differentiation 2): Neurod2<em1(IMPC)Hmgu>/Neurod2<em1(IMPC)Hmgu>
- Ctsa: Ctsa<tm2b(EUCOMM)Hmgu>/Ctsa<tm2b(EUCOMM)Hmgu>
- Brme1: Brme1<em1(IMPC)J>/Brme1<em1(IMPC)J>
- Cspp1: Cspp1<em1(IMPC)J>/Cspp1<em1(IMPC)J>
- Dgkk: Dgkk<em1(IMPC)Ics>/Y
- Dcun1d5: Dcun1d5<em1(IMPC)H>/Dcun1d5<em1(IMPC)H>
- Mei1 (meiotic double-stranded break formation protein 1): Mei1<em1(IMPC)Bay>/Mei1<em1(IMPC)Bay>
- Tardbp: Tardbp<em1Rhbr>/Tardbp<em1Rhbr> PMID:29556029
- Adh7: Adh7<tm1Gdu>/Adh7<tm1Gdu> PMID:21075145; Adh7<tm1Gdu>/Adh7<+> PMID:21075145
- Gmps: Gmps<em1(IMPC)Tcp>/Gmps<+>
- Aldh4a1: Aldh4a1<em1(IMPC)Bay>/Aldh4a1<+>
- Iqch: Iqch<em1(IMPC)J>/Iqch<em1(IMPC)J>
- Fam91a1: Fam91a1<em1(IMPC)Bay>/Fam91a1<em1(IMPC)Bay>
- Gsto1: Gsto1<em1(IMPC)J>/Gsto1<em1(IMPC)J>
- Vps26c: Vps26c<em1(IMPC)J>/Vps26c<+>
- Naglu: Naglu<tm1Efn>/Naglu<tm1Efn> PMID:10588735
- Plppr5 (phospholipid phosphatase related 5): Plppr5<em2Gpt>/Plppr5<em2Gpt> PMID:33692754
- Lman2l: Lman2l<em1(IMPC)Bay>/Lman2l<+>
- Oprk1 (opioid receptor, kappa 1): Oprk1<tm1Kff>/Oprk1<tm1Kff> PMID:9463367
- Vps37b: Vps37b<em1(IMPC)H>/Vps37b<em1(IMPC)H>
- Mgat2: Mgat2<tm1.1Jxm>/Mgat2<tm1.1Jxm> PMID:11805078
- Tlr4: Tlr4<Lps-d>/Tlr4<Lps-d> PMID:17403033
- Cacna1a: Cacna1a<tg-rol>/Cacna1a<tg>
- Nfatc2ip: Nfatc2ip<em1(IMPC)Ics>/Nfatc2ip<em1(IMPC)Ics>
- Scn8a: Scn8a<8J>/Scn8a<8J> PMID:19254928
- Acox2: Acox2<em1(IMPC)Bay>/Acox2<em1(IMPC)Bay>
- Ntf5: Ntf5<tm1b(EUCOMM)Hmgu>/Ntf5<tm1b(EUCOMM)Hmgu>
- Adam11: Adam11<tm1b(KOMP)Mbp>/Adam11<tm1b(KOMP)Mbp>
- Ano8: Ano8<em1(IMPC)J>/Ano8<em1(IMPC)J>
- Gpr37: Gpr37<tm2Gtva>/Gpr37<tm2Gtva> PMID:15218106
- Grm8: Grm8<tm1Dgen>/Grm8<tm1Dgen>
- Hexb: Hexb<tm1b(EUCOMM)Hmgu>/Hexb<tm1b(EUCOMM)Hmgu>
- Plb1: Plb1<em1(IMPC)J>/Plb1<em1(IMPC)J>
- Rsbn1: Rsbn1<tm1b(EUCOMM)Wtsi>/Rsbn1<+>
- Kcnma1 (potassium large conductance calcium-activated channel, subfamily M, alpha member 1): Kcnma1<em1(IMPC)H>/Kcnma1<em1(IMPC)H>
- Samd7 (sterile alpha motif domain containing 7): Samd7<tm1b(EUCOMM)Hmgu>/Samd7<tm1b(EUCOMM)Hmgu>
- Cplx2: Cplx2<tm1Bros>/Cplx2<tm1Bros> PMID:12915444
- tb: tb/tb
- Ryr1: Ryr1<tm1.1Dhm>/Ryr1<+> PMID:19959667
- Chrm4 (cholinergic receptor, muscarinic 4): Chrm4<tm1Minm>/Chrm4<tm1Minm> PMID:12729838
- Ndufaf5: Ndufaf5<em1(IMPC)Bay>/Ndufaf5<+>
- Scyl1 (SCY1-like 1 (S. cerevisiae)): Scyl1<mdf>/Scyl1<mdf>
- Pikfyve (phosphoinositide kinase, FYVE type zinc finger containing): Pikfyve<Gt(AT0926)Wtsi>/Pikfyve<Gt(AT0926)Wtsi> PMID:23047693
- Cwh43: Cwh43<em1(IMPC)J>/Cwh43<em1(IMPC)J>
- Pcsk2: Pcsk2<em1(IMPC)H>/Pcsk2<em1(IMPC)H>
- Ercc8: Ercc8<em1(IMPC)H>/Ercc8<em1(IMPC)H>
- Ank2: Ank2<tm1Bnt>/Ank2<tm1Bnt> PMID:9832558
- Plod2: Plod2<em1(IMPC)J>/Plod2<+>
- Cln8: Cln8<mnd>/Cln8<mnd> PMID:3783318
- B3galnt2 (UDP-GalNAc:betaGlcNAc beta 1,3-galactosaminyltransferase, polypeptide 2): B3galnt2<em1(IMPC)J>/B3galnt2<+>
- B4galt2: B4galt2<tm1Masn>/B4galt2<tm1Masn> PMID:19265195
- Tex36: Tex36<em1(IMPC)J>/Tex36<em1(IMPC)J>
- Foxb1 (forkhead box B1): Foxb1<tm1Sli>/Foxb1<tm1Sli> PMID:9136764
- Atxn7l1 (ataxin 7-like 1): Atxn7l1<em1(IMPC)J>/Atxn7l1<em1(IMPC)J>
- Myg1: Myg1<tm1Mphi>/Myg1<tm1Mphi> PMID:19818808
- Syne2: Syne2<em1(IMPC)J>/Syne2<em1(IMPC)J>
- Ucp2: Ucp2<Gt(S20-3G1)Sor>/Ucp2<Gt(S20-3G1)Sor> PMID:12147287
- Mecp2: Mecp2<tm1Hzo>/Y PMID:12160743; Mecp2<tm1Pplt>/Y PMID:16467389
- Runx3: Runx3<tm1b(KOMP)Wtsi>/Runx3<+>
- Vdr: Vdr<em1(IMPC)Hmgu>/Vdr<em1(IMPC)Hmgu>
- Thsd4 (thrombospondin, type I, domain containing 4): Thsd4<em1(IMPC)J>/Thsd4<em1(IMPC)J>
- Tk1: Tk1<tm1Vnd>/Tk1<tm1Vnd> PMID:12559842
- Cdh23 (cadherin related 23 (otocadherin)): Cdh23<v>/Cdh23<v> PMID:5955164
- Cd68: Cd68<em1(IMPC)Bay>/Cd68<+>
- Slc25a46: Slc25a46<atc>/Slc25a46<atc> PMID:28376086
- Ercc6: Ercc6<tm1Gvh>/Ercc6<tm1Gvh> PMID:9150142
- Npbwr1 (neuropeptides B/W receptor 1): Npbwr1<tm1Rck>/Npbwr1<tm1Rck> PMID:12925742
- Chodl (chondrolectin): Chodl<em1(IMPC)H>/Chodl<em1(IMPC)H>
- Tlr2: Tlr2<tm1Aki>/Tlr2<tm1Aki> PMID:17403033
- Vim: Vim<tm1Cba>/Vim<tm1Cba> PMID:9888296
- Camk2a: Camk2a<tm1Sva>/Camk2a<+> PMID:18803808
- Ahi1: Ahi1<tm1.1Xjl>/Ahi1<tm1.1Xjl> PMID:23658157
- Vangl2: Vangl2<Lp>/Vangl2<+> PMID:5955164
- Psap: Psap<tm4.1Ggb>/Psap<tm4.1Ggb> PMID:23446636
- Cdk4: Cdk4<tm1Bbd>/Cdk4<tm1Bbd> PMID:10319860
- Arglu1: Arglu1<em1(IMPC)J>/Arglu1<+>
- Ube2i (ubiquitin-conjugating enzyme E2I): Ube2i<em1(IMPC)J>/Ube2i<+>
- Ppp6c: Ppp6c<tm1b(EUCOMM)Hmgu>/Ppp6c<+>
- Rbm6: Rbm6<em1(IMPC)J>/Rbm6<em1(IMPC)J>
- Col1a1: Col1a1<m1Btlr>/Col1a1<m1Btlr> PMID:28916811; Col1a1<M1Jrt>/Col1a1<+> PMID:26277094
- Retreg1: Retreg1<em1(IMPC)J>/Retreg1<em1(IMPC)J>
- Pcdhgb1: Pcdhgb1<em1(IMPC)J>/Pcdhgb1<em1(IMPC)J>
- Nxph3: Nxph3<tm1.1Mami>/Nxph3<tm1.1Mami> PMID:16055736
- Pitx3: Pitx3<ak>/Pitx3<ak> PMID:15728853
- Abcd2: Abcd2<tm1Apuj>/Abcd2<tm1Apuj> PMID:16223892
- Adcy1: Adcy1<tm1b(EUCOMM)Wtsi>/Adcy1<tm1b(EUCOMM)Wtsi>
- Npr2: Npr2<em1(IMPC)H>/Npr2<em1(IMPC)H>
- Hcrt: Hcrt<tm1Ywa>/Hcrt<tm1Ywa> PMID:10481909
- Hlcs: Hlcs<em1(IMPC)J>/Hlcs<+>
- Grin1: Grin1<tm1Blt>/Grin1<tm1Blt> PMID:10818139
- Cp: Cp<tm1Samd>/Cp<tm1Samd> PMID:19036966
- Emc10: Emc10<tm1b(EUCOMM)Wtsi>/Emc10<tm1b(EUCOMM)Wtsi>
- Iqce: Iqce<tm1b(EUCOMM)Hmgu>/Iqce<tm1b(EUCOMM)Hmgu>
- Sp4: Sp4<tm3(Sp4)Krc>/Sp4<tm3(Sp4)Krc> PMID:15558077
- Cimip7: BC048562<tm1b(KOMP)Wtsi>/BC048562<tm1b(KOMP)Wtsi>
- Alms1: Alms1<tm1b(EUCOMM)Hmgu>/Alms1<tm1b(EUCOMM)Hmgu>
- Tspyl4: Tspyl4<em1(IMPC)J>/Tspyl4<em1(IMPC)J>
- Bpifc: Bpifc<em1(IMPC)J>/Bpifc<em1(IMPC)J>
- Gfod1: Gfod1<tm1b(KOMP)Mbp>/Gfod1<tm1b(KOMP)Mbp>
- Magel2: Magel2<em2(IMPC)H>/Magel2<em2(IMPC)H>
- Tmc4: Tmc4<em1(IMPC)J>/Tmc4<em1(IMPC)J>
- Spg21: Spg21<tm1Mchan>/Spg21<tm1Mchan> PMID:20661613
- Tanc2: Tanc2<em1(IMPC)Hmgu>/Tanc2<em1(IMPC)Hmgu>
- Gbx1: Gbx1<tm1.1Stwt>/Gbx1<tm1.1Stwt> PMID:23418536
- Sgce: Sgce<em1(IMPC)H>/Sgce<em1(IMPC)H>
- Rnd3: Rnd3<Gt(OST364657)Lex>/Rnd3<Gt(OST364657)Lex> PMID:21552537
- Marf1: Marf1<em1(IMPC)Bay>/Marf1<em1(IMPC)Bay>
- Drd2: Drd2<tm1Schm>/Drd2<tm1Schm> PMID:10391470; Drd2<tm1Low>/Drd2<tm1Low> PMID:9547254; Drd2<tm1Low>/Drd2<+> PMID:9547254; 1 more
- Tspyl1: Tspyl1<em1(IMPC)J>/Tspyl1<+>
- Gnb1: Gnb1<em1Dgold>/Gnb1<+> PMID:37275776
- Abhd14b (abhydrolase domain containing 14b): Abhd14b<em1(IMPC)J>/Abhd14b<em1(IMPC)J>
- Nfatc1: Nfatc1<em1(IMPC)Bay>/Nfatc1<+>
- Tmem240: Tmem240<em1(IMPC)Ccpcz>/Tmem240<em1(IMPC)Ccpcz>
- Mtpap (mitochondrial poly(A) polymerase): Mtpap<tm1.1(KOMP)Vlcg>/Mtpap<+>
- Elmod1: Elmod1<tm1b(EUCOMM)Hmgu>/Elmod1<tm1b(EUCOMM)Hmgu>
- Ubxn1: Ubxn1<em1(IMPC)J>/Ubxn1<em1(IMPC)J>
- Fhip2a (FHF complex subunit HOOK interacting protein 2A): Fhip2a<em1(IMPC)J>/Fhip2a<em1(IMPC)J>
- Nxn: Nxn<tm1b(EUCOMM)Wtsi>/Nxn<+>
- Mindy4: Mindy4<em1(IMPC)H>/Mindy4<em1(IMPC)H>
- Ints3: Ints3<em1(IMPC)J>/Ints3<+>
- Eml1: Eml1<heco>/Eml1<heco> PMID:18562329
- Inhbb: Inhbb<tm1b(EUCOMM)Hmgu>/Inhbb<tm1b(EUCOMM)Hmgu>
- Ccr5: Ccr5<tm1Kuz>/Ccr5<tm1Kuz> PMID:10843684
- Atp7b: Atp7b<tm1Tcg>/Atp7b<tm1Tcg> PMID:10441329
- Slc17a5: Slc17a5<tm1Lex>/Slc17a5<tm1Lex>
- Atp1a3: Atp1a3<tm1b(EUCOMM)Hmgu>/Atp1a3<+>
- Il2ra: Il2ra<tm1b(EUCOMM)Wtsi>/Il2ra<tm1b(EUCOMM)Wtsi>
- Qki: Qki<qk-v>/Qki<qk-v> PMID:5955164
- Kcnj6: Kcnj6<wv>/Kcnj6<+> PMID:9023358
- Ikbkg (inhibitor of kappaB kinase gamma): Ikbkg<tm1Mka>/Ikbkg<+> PMID:10911991
- Sema3e: Sema3e<em1(IMPC)H>/Sema3e<em1(IMPC)H>
- Bag2: Bag2<em1(IMPC)J>/Bag2<em1(IMPC)J>
- Cav1: Cav1<tm1Mls>/Cav1<tm1Mls> PMID:16750274
- Epb41l1 (erythrocyte membrane protein band 4.1 like 1): Epb41l1<tm1b(EUCOMM)Wtsi>/Epb41l1<tm1b(EUCOMM)Wtsi>
- 4930579F01Rik: 4930579F01Rik<em1(IMPC)J>/4930579F01Rik<em1(IMPC)J>
- Alg9: Alg9<em1(IMPC)J>/Alg9<+>
- Rybp: Rybp<em1(IMPC)Bay>/Rybp<+>
- Kcnk2: Kcnk2<em1(IMPC)H>/Kcnk2<em1(IMPC)H>
- Dnajc5 (DnaJ heat shock protein family (Hsp40) member C5): Dnajc5<tm1Sud>/Dnajc5<tm1Sud> PMID:15091340
- Chrnb1: Chrnb1<em1(IMPC)Bay>/Chrnb1<+>
- Syt2: Syt2<tm1Sud>/Syt2<tm1Sud> PMID:17192432
- Espn: Espn<je>/Espn<je> PMID:5955164
- Ren1 (renin 1 structural): Ren1<tm1Bjm>/Ren1<tm1Bjm> PMID:16895910
- Krt40: Krt40<em1(IMPC)J>/Krt40<em1(IMPC)J>
- Chn1: Chn1<Gt714Lex>/Chn1<Gt714Lex> PMID:17785183
- Kcne1: Kcne1<tm1b(EUCOMM)Hmgu>/Kcne1<tm1b(EUCOMM)Hmgu>
- Arid3c (AT-rich interaction domain 3C): Arid3c<em1Fclo>/Arid3c<em1Fclo> PMID:39479525
- Zfp786: Zfp786<em1(IMPC)J>/Zfp786<em1(IMPC)J>
- Mxra8: Mxra8<em1(IMPC)J>/Mxra8<em1(IMPC)J>
- Reep1 (receptor accessory protein 1): Reep1<tm1.1Cahb>/Reep1<tm1.1Cahb> PMID:24051375
- Spn: Spn<em1(IMPC)Ics>/Spn<em1(IMPC)Ics>
- Ralgapa1: Ralgapa1<em1(IMPC)J>/Ralgapa1<+>
- Npc2: Npc2<tm1Plob>/Npc2<tm1Plob> PMID:15071184
- Ireb2: Ireb2<tm1Roua>/Ireb2<tm1Roua> PMID:11175792; Ireb2<tm1Mwh>/Ireb2<tm1Mwh> PMID:16283625; Ireb2<tm1.2Mwh>/Ireb2<tm1.2Mwh> PMID:16283625
- Zfp280c (zinc finger protein 280C): Zfp280c<em1(IMPC)Hmgu>/Zfp280c<em1(IMPC)Hmgu>
- Calcoco1 (calcium binding and coiled coil domain 1): Calcoco1<em1(IMPC)H>/Calcoco1<em1(IMPC)H>
- Frrs1l (ferric-chelate reductase 1 like): Frrs1l<tm1b(EUCOMM)Hmgu>/Frrs1l<tm1b(EUCOMM)Hmgu>
- Mprip: Mprip<em1(IMPC)J>/Mprip<+>
- Col6a1: Col6a1<tm1Sngi>/Col6a1<tm1Sngi> PMID:28043812
- Sec16a: Sec16a<em1(IMPC)Bay>/Sec16a<+>
- Ehmt2: Ehmt2<tm1.1(KOMP)Mbp>/Ehmt2<+>
- Slc19a3: Slc19a3<tm1.1Nwak>/Slc19a3<tm1.1Nwak> PMID:28665968; Slc19a3<tm1Said>/Slc19a3<tm1Said> PMID:28665968
- Sez6: Sez6<tm1.1Sest>/Sez6<tm1.1Sest> PMID:18031681
- Adgrg6: Adgrg6<em1Jlp>/Adgrg6<em1Jlp> PMID:34767447
- Nrgn: Nrgn<em1(IMPC)H>/Nrgn<em1(IMPC)H>
- Kcna1: Kcna1<mceph>/Kcna1<mceph> PMID:17250763; Kcna1<tm1Tem>/Kcna1<tm1Tem> PMID:17250763
- Gabra1 (gamma-aminobutyric acid type A receptor subunit alpha 1): Gabra1<tm2Geh>/Gabra1<tm2Geh> PMID:15660664; Gabra1<tm2.1Geh>/Gabra1<+> PMID:15660664
- Dscaml1: Dscaml1<em1(IMPC)Bay>/Dscaml1<em1(IMPC)Bay>
- Il2rb: Il2rb<tm1Mak>/Il2rb<tm1Mak> PMID:7770771
- Dusp11: Dusp11<tm1b(EUCOMM)Wtsi>/Dusp11<tm1b(EUCOMM)Wtsi>
- Mb: Mb<em1Shad>/Mb<em1Shad> PMID:33969704
- Smad3: Smad3<tm1Cxd>/Smad3<tm1Cxd> PMID:11285272
- Ctsf: Ctsf<tm1Hap>/Ctsf<tm1Hap> PMID:16508006
- Med12l (mediator complex subunit 12-like): Med12l<em1(IMPC)J>/Med12l<em1(IMPC)J>
- Sco2: Sco2<tm1.1Easc>/Sco2<tm2.1Easc> PMID:21723506
- Tom1l1: Tom1l1<em1(IMPC)J>/Tom1l1<em1(IMPC)J>
- Gigyf2 (GRB10 interacting GYF protein 2): Gigyf2<tm1b(EUCOMM)Wtsi>/Gigyf2<tm1b(EUCOMM)Wtsi>
- Epha4: Epha4<rb-2J>/Epha4<rb-2J>
- Cryba4: Cryba4<em1(IMPC)Bay>/Cryba4<em1(IMPC)Bay>

Identifier: MP:0001392
Synonyms: abnormal locomotion; abnormal locomotor activity; abnormal locomotor behaviour; abnormal locomotory behavior; abnormal locomotory behaviour
Parent terms: is a abnormal voluntary movement
Child terms with annotated genes: decreased locomotor activity (818); abnormal locomotor coordination (838); abnormal locomotor activation (113); positive geotaxis (11); behavioral arrest (6); retropulsion (17); abnormal vertical activity (440); abnormal locomotor circadian rhythm (15); increased locomotor activity (183)
